Set: OCI-LY-19
Species: Homo sapiens
Database: Harmonizome dataset COSMIC Cell Line Gene CNV Profiles
Description: cell line derived from haematopoietic_and_lymphoid_tissue (Cancer Cell Line Encyclopedia)
Set type: cell line
Association: gene-cell line associations by copy number variation of gene across cell lines
Measurement: copy number variation by microarray

High copy number (17):
ADAM29, WDR17, ASB5, SPCS3, VEGFC, SPATA4, ZNF572, SQLE, WASHC5, NSMCE2, TRIB1, LINC00861, GLRA3, AGA, NEIL3, GPM6A, SNORA51

Low copy number (10):
- HS3ST5 (heparan sulfate-glucosamine 3-sulfotransferase 5)
- TMPRSS11E (transmembrane serine protease 11E)
- MIR650 (microRNA 650)
- IZUMO3 (IZUMO family member 3)
- ELAVL2 (ELAV like RNA binding protein 2)
- IFNA13 (interferon alpha 13)
- IFNA2 (interferon alpha 2)
- IFNA8 (interferon alpha 8)
- IFNA1 (interferon alpha 1)
- IFNE (interferon epsilon)
